Gene set: CCDC40
Species: Homo sapiens
Database: Harmonizome dataset Pathway Commons Protein-Protein Interactions
Description: coiled-coil domain containing 40. This gene encodes a protein that is necessary for motile cilia function. It functions in correct left-right axis formation by regulating the assembly of the inner dynein arm and the dynein regulatory complexes, which control ciliary beat. Mutations in this gene cause ciliary dyskinesia type 15, a disorder due to defects in cilia motility. Alternative splicing results in multiple transcript variants. [provided by RefSeq, Aug 2011] (NCBI Entrez Gene Database, 55036)
Link: http://www.ncbi.nlm.nih.gov/gene/55036
Set type: interacting protein
Association: protein-protein associations from low-throughput or high-throughput protein-protein interaction data
Measurement: association by data aggregation

Genes (1):
APP
